Disease: aspartylglucosaminuria
Species: Rattus norvegicus
Database: Rat Genome Database disease ontology annotations
Description: A lysosomal storage disease that is characterized by delayed speech at 2-3 years of age, has material basis in mutations in the AGA gene that result in the absence or shortage of the aspartylglucosaminidase enzyme in lysosomes, preventing the normal breakdown of glycoproteins.
Identifier: DOID:0050461
Synonyms: AGA deficiencies; AGA deficiency; AGU; aspartylglucosamidase (AGA) deficiency; aspartylglucosamidase deficiencies; aspartylglucosamidase deficiency
Parent terms: is a lysosomal storage disease
Evidence codes: ISO sequence orthology; ISS sequence or structural similarity

Genes annotated directly (1):
- Aga (aspartylglucosaminidase): ISO from CTD; ISO from OMIM; ISO from ClinVar PMID:10399108; 1 more
